cholesterol catabolic process
Homo sapiens, Harmonizome dataset GO Biological Process Annotations

The chemical reactions and pathways resulting in the breakdown of cholesterol, cholest-5-en-3 beta-ol, the principal sterol of vertebrates and the precursor of many steroids, including bile acids and steroid hormones. (Gene Ontology, GO_0006707)

Link: http://amigo.geneontology.org/amigo/term/GO:0006707
Set type: biological process
Association: gene-biological process associations from curated gene annotations
Measurement: association by literature curation

Genes (10):
- CYP46A1 (cytochrome P450 family 46 subfamily A member 1)
- APOE (apolipoprotein E)
- SCARB1 (scavenger receptor class B member 1)
- CYP7A1 (cytochrome P450 family 7 subfamily A member 1)
- SNX17 (sorting nexin 17)
- TRERF1 (transcriptional regulating factor 1)
- AKR1D1 (aldo-keto reductase family 1 member D1)
- CYP39A1 (cytochrome P450 family 39 subfamily A member 1)
- MT3 (metallothionein 3)
- SCARF1 (scavenger receptor class F member 1)
